beta-heterochromatin
Homo sapiens, Enrichr library Jensen COMPARTMENTS

Set type: proteins located in a subcellular compartment
Resource: http://compartments.jensenlab.org/

Genes (21):
ATRX CBX5 ECEL1 EIF3A H4C11 H4C12 H4C13 H4C14 H4C15 H4C16 H4C2 H4C3 H4C4 H4C5 H4C6 H4C8 H4C9 NFIC SMARCA1 SMARCA2 SMARCA4
